RP5-857K21.7
Homo sapiens, LncTarD

Negatively regulated targets (1):
- miR-508-3p: Asthma, sponge, cell proliferation(+);cell migration(+);apoptosis process(-);PI3K/AKT/mTOR signaling pathway(+); PMID 34913773
